MSANTD3
Homo sapiens, Harmonizome dataset JASPAR Predicted Human Transcription Factor Targets 2025

Myb/SANT-like DNA-binding domain containing 3.  (NCBI Entrez Gene Database, 91283)

Link: https://ncbi.nlm.nih.gov/gene/91283
Set type: transcription factor
Association: target gene-transcription factor associations predicted using known transcription factor binding site motifs
Measurement: association by computational motif search

Genes (2500):
GYG2, PLXNA4, OPN4, UBE2QL1, DLGAP3, PRR20E, KRTAP10-11, MC5R, KRTAP10-12, H4C15, MPZ, ARHGAP39, NOL6, H3C7, SFTPA2, GNG8, SLC39A13-AS1, KRTAP10-7, MUC5AC, GUCA1ANB-GUCA1A, CLCF1, SLC25A26, ADAMTS10, CDH15, ELOF1,
PAGE1, CSTB, PTPRN2, ZNF630, COL5A3, GLI4, BCL11B, ARL17B, CAMSAP3, ZNF627, PER2, LGALS9C, PDZK1, RORA, MAX, KRTAP10-10, MDGA2, CSDC2, NUDT16, SH3TC2, PEMT, GOLT1A, SP8, PPP1R1B, TEX44,
EPX, GPR132, ALPP, KRTAP10-4, ANKRD36C, ANKRD36B, DDX18, PDE4C, HRNR, CD200R1, STARD13, TBC1D28, GLRX5, OR4F3, SLC2A9, SELENOP, LINC02268, ZNF547, ZFP37, HMGA2, RPS6KA2, KCNN4, NLRP5, POC1B-GALNT4, SLC6A20,
POLR1D, HR, PLEKHA4, BPIFA3, SPINT4, GNPDA1, PKHD1, CCKAR, HOOK3, ANAPC11, PRR11, JRK, PIF1, OR4F17, MARCHF9, ZNF146, ENTPD5, BBOF1, DSPP, USP17L21, USP17L19, USP17L17, USP17L12, USP17L18, PROC,
TFCP2, DEFB119, AZIN2, FREM1, LILRA2, OR4N2, PAGE3, CREB3L4, GAL3ST3, CPNE1, TMEM119, FBXW12, PRKCA, GALP, ZNF212, SPACA5, COLEC11, ARMCX3, SLC35A2, KCNH8, TMEM272, VAMP7, KCNV1, ADGRB1, CAV2,
KLHL22, OR2T5, YLPM1, SYT15, TMEM218, MAGEA1, LIFR, ALDH3B1, TIMM10, POLR2J3, ZNF585A, GCLC, PCYT1A, DLL3, FAM20C, FDX2, HNF1A, TNFRSF8, GIMAP6, ANKRD29, FST, CTDSPL, SEMG1, DCAF1, PPM1M,
SPG21, CT45A10, MYCBP2, DUSP10, CSPG5, RNF145, FBXO21, EIF3G, CFAP45, CUTA, ZNF112, TNFSF14, KIF12, CALM2, WDR46, TUBB, ILRUN, WNT10B, FBXL15, B3GNT5, DEFB124, ZP4, OR4A15, NDC1, S100P,
ZKSCAN4, OPCML, PRKCE, TUFM, SH2B1, DOC2B, KIF25, CLEC12B, PRAMEF15, PRAMEF26, LY6E, BCL9, MED10, KCNIP2, EZH1, DEFB115, KRTAP5-11, JUN, ERMARD, DYNLT2, HLA-G, ITGAE, CCL4, SCGB1D1, FCRLB,
PATE4, THOC6, EFCAB10, ZNF732, POLD4, USP17L1, USP17L4, AADAC, CYP3A7-CYP3A51P, HPSE2, GH1, SMIM1, USP17L10, EHD3, CAPN14, ANAPC10, ANO6, MT2A, ITGB7, ZNF41, PXMP4, VPS33B, ITM2C, AK8, SLC5A3,
FOXP1, CDYL, ZNF160, MAN2B1, WDR83, ZFR, ZHX3, ZNF529, AKR1C1, MRPS6, GJD3, CD55, CIMIP4, HNRNPC, NUF2, ATRIP, RRAD, SEPHS2, PMFBP1, UQCC6, POGZ, PRDM4, PGLYRP3, TP53RK, ZNF442,
LAMA4, MECOM, MESD, RAB6C, FAM110A, EBLN1, ATP6V0A4, PI16, SLIT3, USP17L11, PLCH1, METAP1, KRT15, PPP1R3E, IFT27, BICD2, TRPC5, PRIMPOL, POLG2, MPG, COLEC10, SPART, CNMD, MAGI3, SLC44A4,
CASKIN2, RBMY1D, NLRP1, HOXA9, TVP23C-CDRT4, ABL2, ATAD1, TAF1B, CACNG1, CADM1, PCP4L1, SEC61G, ZHX1, MAGOHB, CBLIF, H2AC19, PCDHB6, CPAMD8, FLCN, TMEM14C, TMPRSS4, RAB2B, CXXC1, HTN1, SIGLEC1,
RIN1, TNFRSF1A, BIN3, ETDB, FXYD2, COXFA4L2, MMP28, BLVRB, SMIM32, GEMIN7, DNAJC8, TBX19, TBC1D5, ZMPSTE24, CCDC186, PRR23D2, APOBEC2, KIF1B, ARHGAP40, CD151, MEPE, RXYLT1, SPEF1, NUDT12, ODAPH,
RNF43, ZNF804A, PGAP1, PGLS, NFKBIE, PALM3, NAT8, ANXA8L1, MSMP, OR51E2, OR51C1, PLA2G2E, CHORDC1, PGLYRP4, HAPSTR1, PRAMEF8, FANCD2OS, PRB4, RNASE9, TLN1, OSTM1, CCL27, CEP126, PFN2, DNAAF10,
SYTL5, PRSS51, SPDEF, TMEM39B, TTC12, CD83, SLC10A7, SERINC4, LLPH, CCDC158, YWHAH, GDF10, ABRA, SBDS, TOMM70, ATP5MK, BTG4, SIRT5, ACTR1A, RNASE12, HSD17B4, CFAP20DC, MPP2, S100A8, ABRAXAS1,
PAFAH1B3, RP1L1, RGL4, SLC7A8, SMIM19, SOCS4, ZNF562, ESX1, SNX18, CMPK2, MPPED2, BPIFB2, CT45A8, SH2D5, VCPIP1, LRRC4C, AK1, CDH9, INO80, ZNF780B, CLDN9, TRIM10, ARHGEF39, SULT1A2, IL9R,
CHGA, POT1, CTSL, ZNF385A, AMN, LGMN, GFRA3, ZIK1, AWAT2, SZRD1, PTPRA, PINX1, MAGEC2, ENDOV, BAG1, DEPDC1B, PLGLB1, LGALS7B, PCDH10, LMOD1, PPIP5K1, MYO1E, CNPPD1, RASGRP4, AIPL1,
AGBL4, ELAVL4, CDC7, USP17L3, USP17L2, USP17L8, PTPRD, RIPK2, GPR148, RAB5C, SKAP2, PRAMEF5, SRP72, CCDC28B, TEX11, ATXN3, DSC3, URB2, AIM2, P2RY8, SAMD1, TERF2IP, CCNB1IP1, CYB5R5, DIAPH2,
CTF1, PLPPR5, SKA2, CHAF1A, HSD17B3, S100A4, S100A3, CTAGE8, ZNF780A, ZNF705B, ASS1, SSBP3, COMMD10, CYP4B1, LEMD1, TCP11, CD300C, MALL, LAPTM5, NKIRAS2, ZNF674, MT1G, ALS2, MUC22, TCEAL6,
RSU1, H2AB2, GPR19, CRTC2, CEACAM20, SCGB1D2, UCMA, ESAM, MED13, ALKBH8, WNT1, HSD17B2, EEA1, DUSP9, SPOUT1, KCTD17, DRD1, IL26, TTLL10, FAHD2A, LDB3, DHX33, FADS6, TMEM38B, NDUFAF5,
RTP2, CCL4L2, ZNF786, SULT2A1, HAL, GAL3ST4, SLC36A2, ETHE1, LAMP1, TCN1, CNOT6L, ANKRD44, ARHGDIA, GBE1, PACSIN2, CEP70, STAM2, FKBP3, DMAC2, TOMM5, XCR1, B3GNT9, TMTC4, ABLIM1, ZBED8,
CTRB2, RHOXF2, BLID, CD300LD, LGI2, IP6K1, COL9A3, USB1, CRYGN, PFDN6, UBE2Z, ZBTB42, PSAPL1, LMNB2, PKP2, SELENOF, SLAMF9, POSTN, IL1RAPL1, DNM1, TCF7L2, FNDC11, USP17L30, USP17L28, USP17L22,
USP17L23, USP17L20, USP17L5, USP17L29, USP17L26, USP17L27, USP17L24, USP17L25, TNNI3, USP17L15, USP17L13, ETFDH, MNMIP1, RNASE1, CNTFR, FAM124A, TYROBP, GRIK3, FUCA2, MPST, DCSTAMP, ZNF395, KIF5A, PPIP5K2, GIN1,
RAB3GAP2, UBE2B, CDKL3, MIEN1, WFDC8, TFE3, HEATR4, AZGP1, FTCD, SSH1, S100A1, TACR3, SUPT20HL1, IP6K3, WFDC5, FAM47E-STBD1, ADH1C, ALKBH3, TMEM45A, ILF2, RRP8, FCN3, ILK, TMEM87B, ALKBH6,
ELF3, YIPF7, TNFRSF13B, RGS19, OPRL1, CFAP157, ZFP30, SCAPER, MAP4K2, ORM1, ORM2, OR5BS1, SRP54, OR6J1, UPF2, NFKBID, ANXA5, FLNA, APLNR, POLR1A, BRDT, METTL16, CHAMP1, RSPRY1, PSME3IP1,
ZNF142, CRYAB, LCE1D, FHOD1, PROM1, ZNF329, CRYM, APPL2, MERTK, MOB4, ANGEL1, MICOS10, CAMKK2, LPIN2, ZFP62, SMIM41, LUZP2, AVPR2, CHI3L1, PCDHA10, RBM19, TFAP2E, OR5M1, CDC37, MYO18A,
HELZ2, AP3S1, NPRL2, PM20D1, LY6K, NAMPT, CORO7-PAM16, PHF21A, FGF5, LAMTOR3, PCNX4, AK5, RTL1, ANKRD66, C3, REEP4, OR52A1, KIAA0319, TRA2A, BUD13, OR6A2, LZTS1, RBM33, PLEKHO2, SAA2,
TRIM45, IFT74, GP5, CLCN6, PABPC1L2B, APOM, BAG6, FAM171A2, PNKD, SND1, RTCA, SEC16B, BYSL, MED20, SLC7A6OS, PRMT7, TSEN54, SCN3B, FOLR2, PRRT4, NT5DC2, TMT1B, BLOC1S5, INO80C, SOS1,
CENPS-CORT, H2AC4, COA7, GSTM5, RASGRP3, NBPF10, PARP2, ZNF226, VCX2, VCX3A, MLLT10, ZNF570, FPR1, RTN4, RSL24D1, MRPL15, DMAC1, ZNF474, ZNF475, HSPH1, SLC38A5, SCTR, MIMS1, RNMT, TSTD1,
SLC27A2, MED17, FCMR, P4HA3, DMTF1, RTL4, FCRL4, CSRP1, CPA6, MAGI2, DEFB116, DCANP1, CLCN4, SIX6, MTERF3, TLN2, LIN9, NOTCH2NLB, MED22, FKRP, C1R, MUC1, FCHSD2, PRSS33, SLC13A3,
GPN2, SELPLG, WDR77, FFAR4, ZNF202, NOP2, TEX13D, CADPS2, ORC5, EEF2K, NDUFV1, NLRP9, LDB2, RFPL3, LNX2, NCF2, MYOCOS, CAPN3, RRP9, SPPL2A, SCN2B, PCDHA6, ANKUB1, IL17B, RASSF10,
DRC5, ISY1-RAB43, C1QL4, KYAT1, RPUSD4, WHAMM, SIRAL1, COL22A1, TULP2, IFITM10, VGLL3, ARHGEF7, GBP6, MUC16, SYNCRIP, GFRA2, UCP2, OR2C3, HJURP, SDF2L1, NDUFS5, GPR119, BOLA2B, TP53BP1, EIF2AK2,
ADGRA1, FAM236C, OR8B8, DMRT3, IQANK1, LOC107987479, GPHB5, ENKD1, GABRA1, ABCA8, DCHS1, GDF5, LIMA1, NCKAP5L, MFSD6, HAGHL, ABCF2, H2BC6, NISCH, CCR9, IL4R, RASSF9, SMU1, FUT8, OR2H1,
NR2E1, CSF2RA, KLHL21, ZBTB9, FKBP1A, CD247, GREM2, GGTLC3, VAMP2, MTMR4, KIF1A, PRIMA1, YWHAQ, MXRA8, ERMP1, PGAM2, SLC9B2, EIF4E1B, SNCB, KCNIP1, PIP4P1, HSD11B1L, MICOS13, MZB1, RPP40,
PDZD11, CLEC20A, BLACAT1, ROBO4, LRRC10, NEUROD2, YTHDC1, PLXDC1, KLK12, HOOK1, CT47C1, MICU2, NRAS, ZNF85, TMEM53, CBLN2, RSPH14, NPAS1, TRIM29, RBL1, AKR1C8, OR3A1, LRRC8E, CCND2, DRAM2,
PTPN13, MAPK10, LPA, DLK1, CACNA1F, NUDT11, ASPM, PCDHB16, OR10W1, NAV1, RARB, MBD4, SLC17A6, NRSN1, ZNF211, RGS9BP, CD36, CLSTN1, TRAF3IP2, HBE1, OR51B5, HBG2, SLC39A11, ZNF80, SLC25A6,
FYCO1, ZNF548, TMEM276-ZFTRAF1, ZNF83, CFAP57, GORASP1, NXPE1, TPPP2, SKIC8, REX1BD, MICU1, ETV3, ZNF667, YAE1, EIF4G2, CD99, PTHLH, SRRM1, P2RY6, PLPP7, PNO1, PRPS1L1, IGFN1, OR14I1, MCCC1,
STRIT1, ARHGAP30, JADE2, ARMCX6, CEP95, SPATA17, PDCD11, ZFAND1, COPZ2, MECR, FAM241B, SNX19, DYNLL2, ZRANB2, OTUD5, LNP1, SLC9A7, HSD17B12, SIGLEC12, ZNF593, GRID2, WDR26, COPS8, LY86, ZNF727,
EIF2S3B, CCL15, USP48, PIBF1, CEP295NL, ZNF510, OASL, KDELR2, CLEC4G, ANP32A, CENPC, CERKL, NEUROD1, PFDN5, ZNF850, CARD16, GUCA1C, ZNF484, GOLGA8B, GLMN, LTK, DDX10, ANTKMT, CNIH1, ALDH6A1,
EFEMP1, SIAH3, RPS27L, IGSF11, CYP17A1, MTARC1, DDI2, KRTAP13-1, DPM3, KLC1, SLC5A7, TTC39A, PPP2R5A, MOGAT1, PADI1, PRR5, RSPH1, CT83, CBY2, SPMIP10, RBMY1E, PRPF38B, KRTAP22-2, PLA2G2A, TENT5C,
MLC1, IL17F, ARAP1, TIMM23B, OR5D16, MARCHF7, NPBWR2, KLF9, BABAM1, RASL12, KBTBD13, PTPRU, CNGA4, FHIP1B, IQCN, WBP2NL, MAP2K2, RAPH1, MRPL41, PLPPR3, GGA2, AQP3, MRPL49, TBCK, PRKX,
MRPS34, NDUFA2, FAU, ZNF655, GSC2, ANKZF1, ATG9A, OR52H1, SH3BP2, GOLM1, HLA-DOB, FBXO42, CT45A7, DHRS13, TMEM182, SEMA7A, PXDN, FAM167B, LRFN2, ATP2B3, RPL26, FKBP4, SLC67A2, SLC14A2, IQCF3,
CLDN14, ZNF384, CDK2AP1, DUS1L, EXOC7, SPPL3, ZNF416, AOAH, CERS4, CDCP1, TAF5L, TRIB1, JDP2, SFTPC, FAM107B, IQCF1, SPOP, KMT2C, PLEKHA7, PIK3CB, SPMAP1, SMAD9, PON3, TAFAZZIN, KDM2B,
PCM1, TMEM101, EIF2B4, NCBP2L, MRPL30, PNPLA1, EDA2R, LSMEM1, RBM15B, NPIPA5, NPIPB6, PPT1, RIMBP2, CD163L1, MFSD1, CIMIP1, SLC13A1, NHS, ZBED8L, IL9, THOC3, MED23, EMCN, LRRC59, ENPP3,
LORICRIN, SNRPD2, SMIM15, CNOT12, ANKRD30BL, CENPH, EPHB3, IER2, PTPRT, STX10, MCRIP1, RPL36, LCN2, SUSD5, KIRREL2, CD300E, CATSPERT, COL6A5, NOL12, FLOT1, FRMD4A, TASOR2, FUT7, AIRE, TMEM198,
FAM149B1, SLC36A4, WDR74, NLRP3, ZNF385D, EEF1AKMT4-ECE2, NEFL, SSBP1, ALG1, XIRP1, VPS51, RAB40A, ZGPAT, CCL5, TXNDC9, PTEN, PEDS1, CATSPERH, ZNF345, GALNT18, ATF3, HAUS5, BID, ESF1, OGFOD2,
CHD1, GREB1, TSPAN6, LRRN3, OR1L1, UBN1, MAP1LC3B2, GNL1, COQ10B, SPARCL1, IQCF2, FBXL22, FARSB, RELL1, PCTP, SLC23A1, CLMP, EHMT2, PYGO2, CYBA, PRAMEF20, WFS1, RAB1A, FAM167A, PLEC,
SPOCK3, SLC25A16, SCIMP, RCVRN, CIP2A, CIMIP2B, CD164L2, SEC13, RHOXF1, KLRF1, STEAP3, TGFBRAP1, OR9G4, CFAP92, KRTAP9-8, CORO2B, LRRC52, PEPD, U2AF1L4, SLC7A1, RIPK3, CHID1, MIA3, CSPG4, MMP23B,
ISCA1, BCDIN3D, CCDC43, RAPGEF3, PRRC2C, RIBC1, RBMXL1, TFDP2, OR6B3, KYAT3, TRIM6-TRIM34, ODAD2, NPFFR1, ABCA1, ZC3H15, OR4D9, DPPA5, RLN3, ZSCAN22, SULT1A1, FNBP1, FXYD6-FXYD2, UQCC1, CCR7, HSF4,
VAMP5, GRAPL, SGTA, PSENEN, FETUB, LMO2, IAPP, APOB, SMARCE1, BIN2, EFS, LOC390937, S1PR5, ARTN, HDHD2, PHKG1, MEF2D, LNX1, FGFBP1, ASXL1, EFCAB14, CYP1A2, PTGIS, GALK1, SBK1,
RASSF6, RAB42, GGTA1, RIPOR3, CNKSR2, AURKA, CSTF1, SLC5A10, IHO1, CSF1R, TCTA, RHOA, ADRA2A, PPA1, PITPNB, KLHL26, SLC2A13, ABCC6, RANBP1, SLC1A2, DRC4, IL10, A1BG, HDGF, NME7,
BLZF1, PNPLA6, DEK, ZNF790, ZNF571, NXPE4, TOMM20, TUBG2, TMEM169, RANGAP1, MXI1, NPC1L1, PVALB, FGF22, OTOS, CMKLR2, CSP2, TARBP2, RCC2, PHC2, PSMA3, GH2, RGPD2, GUF1, STK40,
POLR2C, DUSP13B, CLPS, ZCWPW2, SIM1, TEX50, IL25, DCX, HNRNPD, SMYD5, PRKAR1B, NIPSNAP1, SGSH, DBNDD1, CPSF4, SLCO4C1, TAL1, DDN, RPS10, ARHGAP6, CXCL14, PRDM6, F3, ARMC5, RPS10-NUDT3,
TUBGCP6, TMEM204, HS3ST2, CPZ, ARSJ, NPPC, EFCAB5, ZNF382, DIO2, GCG, ZDHHC21, LRRIQ3, SULF2, FPGT, OR2AT4, FPGT-TNNI3K, FBXO33, CSH2, CSH1, PPARGC1A, FCER2, CYP3A4, MS4A2, DTX3L, PITPNM2,
MKNK1, MOB3C, FGF19, ZFAND5, SLC35B2, PER3, HP1BP3, ZNF18, KLF15, RNASEH1, ZBTB17, ANKRD33, ESS2, S100A7A, PCDHGC5, VN1R4, CIBAR1, OR13G1, SPTB, YIPF2, CCDC25, PSPC1, FOXB2, MYLK, RPGR,
KAT7, NSMCE2, DPP4, WASHC5, MSMB, KIF16B, FAM168A, SLC12A5, ARHGAP12, EDC3, TECPR1, AP3M2, PITPNA, EIF2S3, LGR6, UBE2U, MS4A4E, POLA2, GABRE, ZNF32, PARS2, SPDYC, CDK7, EYA4, CRYGS,
MORC1, ZFYVE19, POLD2, LEAP2, COL14A1, SIAH1, KRTAP20-4, OR1B1, TBCB, ADGRF5, EIF3D, SLC6A18, OR7D2, MYH8, CYP26B1, APBA1, RTN4RL2, ALYREF, FLII, TMEM26, NTRK3, ARMC7, VGF, SLC24A1, KCNH4,
ZNF263, ZNF792, TMEM244, CETN2, NSDHL, ACSL1, INTS14, SMIM39, LIN7C, DISP2, GABRG1, CRIP3, CDH4, SYNGAP1, KRTAP21-1, SCN4A, LRIT1, OR14L1, TIMP1, KCNA2, SPTY2D1, ATAD2, DYNC2LI1, PTGES3L-AARSD1, PTGES3L,
CEMP1, CD6, PRKAG3, RUNDC1, CLDN16, KNOP1, XNDC1N, LY9, CYP1A1, CCL28, TOB2, MPZL3, UGT1A8, TMEM139, SPARC, C1D, BBC3, PDPK1, SYF2, PCDHA9, SPRR2E, USP12, TICRR, TUG1, KHDC1,
ABTB2, MORC2, ECE1, COL11A1, TMEM74, FBXO9, SLC18B1, CALY, MORC4, PJA1, CKS1B, IL12B, SHC1, IQCF5, TTC16, KIF2B, CHUK, PRR14, CYP4A22, NCK2, COQ9, CIAPIN1, FMOD, MEAK7, SEC11C,
P2RY4, TRIM74, THUMPD2, ZNF677, CYB5R2, TEX14, SCARF1, DDHD2, CDC20B, LEFTY2, ID3, WBP11, IGBP1C, KLC3, CSMD2, NACC1, CSHL1, SIGLEC10, YWHAG, NOX4, TBC1D17, LRRC74A, FSCN1, MFAP4, CST11,
GNB1L, GIPC1, RTL10, ZNF93, HBD, SRMS, SERPINB3, SERPINB4, BBOX1, CSAD, VCX, HYKK, KRT27, IL7R, ADRA1A, FITM2, NLRP12, PBX4, FFAR1, DAZAP1, QPCTL, TMEM265, OR6C6, APOA1, NPIPB11,
NPIPB12, ZNF676, ZNF208, FYB2, C8G, RAB3IL1, LIN54, APOA5, FBXW5, NPY4R2, TREML1, OR1L4, USP51, SLC16A6, NAGPA, SLPI, RAB30, ITGA5, XAGE3, PCLAF, FCHO2, PITX2, CDY2B, IFNGR1, TMPRSS11D,
LRP5, GPER1, FAM236A, STX6, BNIP2, OR1S1, FBXO40, EVA1B, LHX6, COL6A3, CD101, ZNF566, OR5B21, ANK2, TMEM156, CANT1, MYDGF, TFG, KIAA0825, FAM184B, GSTM1, SPDYE6, TUBGCP4, TAMALIN, PAX5,
TBC1D3I, ANKRD36, ATG12, TMEM160, EMP1, ETS2, SAA2-SAA4, SEMA3B, IFI30, PREB, PTPN3, TNRC6A, ST18, ZNF284, CCDC15, MKLN1, ERO1A, PALM2AKAP2, WASF2, MS4A13, ITGA7, ZNF415, BLOC1S1, ZBTB26, CWF19L1,
MARCHF1, NUP155, SF3B4, TRAF1, CD209, ETV5, DNAJC21, PANX1, MT3, KCTD13, TAS2R38, PLTP, CDKN2D, GLYAT, CYB561D2, SIGLECL1, SDCBP2, LHX3, SPX, LLGL2, MANBA, PRDX3, ABCC3, CDC16, SLC25A15,
COPS3, TM4SF5, BANP, MPP7, TUBA1B, SPANXN2, KCNC3, FBLIM1, CCPG1, CPNE2, COPS9, PIERCE2, PCDH15, CD300LB, TDG, EDNRA, P2RX3, OR2AJ1, LILRB4, PSMA6, TEPSIN, KLRD1, RHPN1, VAMP8, AGXT,
BROX, OR56A4, LALBA, CLEC5A, TSPYL6, RND1, ABHD17A, TOGARAM2, LRIG1, ANKRD30A, PECAM1, EIF2B3, NUP88, HADH, HS2ST1, ZNF141, GAB3, RLIM, GPHA2, VPS72, CFAP65, CDH17, ARMCX2, OLFM1, CSF3R,
IL27RA, GADD45G, SLC25A11, CPB2, LRRC53, CRTAM, TEX13A, ISOC2, MPPED1, ZNF582, OR8K3, MEIS2, TBPL1, GALM, KATNAL2, TMEM14B, MYCBP, MTLN, CXCL5, MIXL1, PGRMC2, NR3C1, EEF2KMT, THSD4, XPR1,
CDK16, AKAP5, HLA-DQA1, NUPR1, GTF3C4, SYN3, TNFRSF10C, CTNNAL1, VAMP3, RENBP, HNF1B, RPS6, SLC1A7, GBP2, LARS1, ETDC, P2RX1, GTF2A2, KCNG4, PSMD10, STIM1, ATG4A, ARHGEF19, NANOS3, PTPRM,
PTBP2, KLHL25, SLC50A1, PNISR, CDK6, DHRS2, SLC39A3, ZNF75A, SNORC, EPB41L4A, MED30, JAML, CDCA7L, TAS2R41, ERC2, PHF10, LRRC24, NEGR1, PSMA5, MRGPRX1, SLC26A6, CEP85L, BMS1, TRAPPC11, MAGED4,
RWDD4, ATP13A3, KLRC1, NFKBIB, TNFRSF10D, AGFG2, LILRB2, HAAO, RNF182, PLET1, NANOS2, AKT1S1, RBM12, RCAN1, LGALS16, CNGB1, CAPSL, THOC5, GLUL, CEBPZ, RBMXL3, NDUFAF7, TPST1, SAXO1, RRAGA,
HMGB3, GLYATL1, ZNF718, AKR1C2, VSIG4, RHAG, LRRC18, PABPN1L, CTNNA1, PSAT1, NFKBIL1, PARP3, LYSMD1, UBL4B, TARM1, FBXO46, TRMT10B, CLASP1, ROGDI, SH3BP1, ACR, OR6Y1, PRR29, ARPC4-TTLL3, OR12D1,
OR51D1, IFNA4, COX7B, LECT2, IFNA17, ANTXRL, ALDH3B2, ZNF471, PARP4, IFNK, PPP1R10, RRAGD, PTGDS, FAM180B, TOR3A, CCDC180, OSR1, TRMT2B, NOXO1, TMEM176B, SLC46A3, NFE2L3, SLC41A3, CCN2, H3C13,
UPK2, SLC25A34, APOA4, ZNF174, ZSCAN32, TPCN2, RBM15, CNOT3, AIRIM, BSN, SLC25A45, NAPSA, GLIPR1L2, CD300LF, USP50, HYAL3, NHLH2, NAA80, PDIA6, ZW10, TMEM63C, TTC21A, LDHD, LMX1B, HSPA1A,
PHF21B, PAQR6, SMG9, RAPGEFL1, ATXN2L, SLC9D1, DOCK1, SEPSECS, TYK2, NMNAT2, PELP1, MOGAT2, SSMEM1, TYW5, HEY1, CEP15, SLC3A2, ZNF214, RAET1G, IZUMO1, SRP9, SERPINA6, SLC51A, ZDHHC19, EIF4E,
KIAA0040, LENG8, GOLGA6L7, ARAP2, SAMD4A, HOXA2, SLC47A2, HCST, AGL, FAM107A, RNF19A, PMS1, COLEC12, CLIP4, WAPL, TIMM8A, ZNF689, TEKT4, ZNF132, SLITRK5, SYTL4, GPRC5B, NKTR, RYR1, LTF,
TFF2, PCDHB2, BCO2, PRKCSH, HAND1, NBPF11, ETV1, USF3, GANC, SMIM7, MRPS18A, PDE2A, XKR3, SDC4, CLMN, SMIM18, FAM53A, KRTAP9-3, RBM33-DT, MRLN, HOXC5, ERO1B, MRPS15, FBN3, DEAF1,
ZBTB47, NFIL3, CRISP1, SLC22A25, HLA-DQB2, BUB1, OMP, CAPN13, RGS5, CCL19, NUFIP2, TIMMDC1, CX3CR1, GASK1A, OR4D10, LPAR1, SPMAP2, CXCL1, GPR137B, RSKR, KIF15, MRPS10, UBXN11, FANCM, TEX30,
TTC9, DDIT4, ANKS1B, NAT9, VSTM1, RNASET2, PTGIR, UBQLN4, SRRM5, CRABP2, CCDC8, CHRFAM7A, LOXL3, SHD, STX8, COPG1, ZNF320, LYNX1, SACK1B, FAM180A, SEMA3G, C1QTNF5, SLC12A9, CFAP52, CYCS,
GTF2B, ERBIN, ETFRF1, LYNX1-SLURP2, FAM236B, SLC38A12, KRR1, ERCC8, FGF13, PLEKHM3, FBXO47, NTNG2, MMP24, PCK1, STARD3, ECEL1, COL24A1, NRN1L, TRIM2, RGS8, MED7, ADAMTS6, CCDC152, TPK1, GGACT,
SH2D2A, EDNRB, FBXO38, RND3, SULT1C4, SPATC1, VN1R2, PSMB4, PHF23, MRGPRX2, SOAT2, SYT6, UBE2D1, AFAP1, PSMG3, ZNF789, IFI44, ZNHIT6, EIF3CL, CDK18, FAM43B, METTL4, NDC80, PRORP, CTXND1,
AAGAB, IMPDH2, POU2AF1, TBCEL, LINC02854, HMGCS2, SLC39A2, NCALD, PHYHIP, MTA2, ATP2C2, PHOSPHO1, TAPBP, PPP3CB, SYT5, RPL7A, PAG1, RABL2A, ERN2, PGAM4, GPR52, SLC25A36, EBPL, DEFB4B, SLC24A4,
PARG, TAF1D, NPSR1, PCDHB3, SNIP1, CIROZ, FRRS1, MS4A6A, RBM39, TAS2R60, PF4, GUCD1, HTN3, STK36, CBY3, MYBPHL, SPAG17, RNF25, GHRH, KIF20B, EDF1, SMAD3, NDUFB9, TLE7, MPHOSPH6,
SPTBN4, LGALS3, NEK10, H3Y2, SYCP1, SPATA19, GSTA3, CCDC89, GRB2, MTMR1, TMSB15C, TNFRSF12A, HSCB, AARSD1, KBTBD6, TXLNG, CHEK2, SPI1, SEC63, FAT1, MLEC, GJA5, RERGL, HBG1, RPS4Y1,
MSMO1, WASL-DT, CITED1, OR8B4, FAM81B, LIPE, ATP5IF1, DISP3, MOSMO, ERICH6B, FCF1, AREL1, KCTD10, UBE3B, GPR6, TMEM200B, STRA6, KRT6B, KRT6C, TRIM55, PSMD5, OXGR1, RP9, ZBBX, STK38,
SYCP2, BBS9, PRR12, TMEM114, CSK, XKR4, ADA2, RFX7, LAMA2, CFAP298, CFAP298-TCP10L, HERC3, RPP21, ARPP21, GFAP, KLK11, CRHR2, ARPP19, WDR43, RORC, ICAM2, MKX, ELMO1, SLC43A3, SPTA1,
CASP1, CCDC78, FZD5, PPIL4, TPPP3, SH3BP5L, EPS8L3, GLIPR1, SVOP, PGM1, WAC, COL8A1, CCRL2, ZNF772, GPATCH2L, FAM187B, CFH, SMPD4, LY6G5C, RAB5IF, SPICE1, TNFRSF9, POU3F3, MAP4K5, DHX38,
MGAM2, FBXO44, TAF12, SLC48A1, SEPTIN9, PIR, CRYGD, PRAMEF14, PRAMEF13, ABI1, P2RY12, CCSAP, RBFOX2, TTPAL, ADH5, DNAJC5, MIOX, IGF2, ARHGEF25, SERTM1, TMEM63A, WASL, WIF1, DICER1, TNIK,
HOATZ, HAVCR1, APBA2, PHYHD1, NAPEPLD, CRACD, CHMP4B, EIF3H, UTP23, PRB3, RASAL3, PNPLA3, VSIG2, TCTN2, OSGEP, LSM8, KLK6, CHMP4C, NEK6, OSER1, INTS1, TSC22D3, CDCA5, ZFPL1, LMBRD1,
PPM1A, MRPS7, RTN4RL1, TGFBR2, PPP1R18, PLPP6, STOM, YY1AP1, CHN1, NHERF4, REG1A, CBR4, HNRNPUL1, CCDC91, PCDH20, OCIAD2, HES2, ESPN, TEC, R3HDM2, BEX2, DPH3, UBA5, IL36RN, CENPU,
MMAA, GPR15, ARFGEF2, ANAPC13, S100A6, KCNMB1, GABRB2, POM121L2, ZNF121, RAB36, DDX50, CCDC174, SMIM12, OR5W2, TNR, GLRX, TDRD3, IRF3, POLR2M, LTO1, CPLANE2, OR14J1, VPS11, OR11A1, ATP7B,
MIS12, NXF3, ZNF644, GRN, FRK, GPSM3, CYP2C8, CWC27, ZNF277, DOCK4, PLPPR1, MORN5, CXCR3, AGRP, OR11H1, KLRF2, LSG1, GAREM1, GABRB1, ZNF891, GABRA4, ZNF10, SLC25A44, BNIPL, MRPL3,
SUPT3H, H2AC11, STAT6, LRRC71, ADAMTS13, PCCB, APLP2, SERF2, ELL3, PFKFB1, PKD2L2, SWSAP1, GLYATL2, SLC28A2, DYNLT5, EPHX4, KLK5, RPRD1A, PTPN9, CD3D, TREML2, SPATA31D4, SPATA31D3, SPATA31D1, PIGC,
TMEM234, ZMYM4, CWH43, APBB3, ADAR, SLC35A4, DTD1, SLC4A2, PRM3, CCL20, CPSF6, UNC13A, IFT172, BTN3A3, CYB5B, PHF13, SHISAL2A, OR2T3, SLC18A1, TSPAN15, CHRAC1, PTGER2, ABITRAM, ACSBG1, RPS6KB2,
PRSS55, TRIM22, NTRK2, ZNF260, ASH2L, RSPH4A, ZNF410, KNSTRN, CDK2, HUNK, SEZ6L, UBE2L6, F8, SSU72L3, SSU72L5, VAC14, BPIFB1, ZMYND12, PPCS, EIF3B, INPP5J, COL15A1, SNX8, OR2AG2, DESI2,
FAM111B, ZKSCAN2, NIBAN3, RNF220, ARSK, PRDM14, SKIC3, PCDHGA8, BCHE, MORN2, DHX57, SLFN14, CAVIN3, NAALADL2, JTB, COPS2, GALK2, VEZT, IL12RB1, PTN, ADRA2C, FSIP1, SLC9A3, ARHGAP17, PCNP,
NID2, HAMP, PLCL1, OR10H1, BAMBI, NFRKB, KRT79, SHISA2, SCN5A, KIRREL3, ARHGAP24, FZD9, ZNF461, ATP5F1E, OR1C1, CFAP126, DHH, PCDHGA11, PARP16, SPRR2A, B3GALNT2, TDO2, FBLN1, DCLRE1A, NHLRC2,
WDR83OS, ZFAND6, VEPH1, EPHA10, DSG2, ELAVL2, NKAIN3, PTRH2, DPEP3, CD47, NARS2, PLA2G2F, ARG2, NIPAL4, GPR151, CSGALNACT1, GPR179, USP38, DCTN2, PI15, GKN2, PLA2G2D, NCR3, KIFAP3, POGLUT3,
RAB5A, EFHB, LIN52, EZH2, TBC1D4, AK7, VGLL1, SAR1A, PDCD1LG2, BACH2, PSMB2, SLC37A1, KIF4A, LONP1, MAF1, NPIPA8, RUNX1T1, USP21, CABP5, PGPEP1L, MELK, NICN1, SEL1L, STEAP1, ST8SIA3
